GO term: spermatid development
Species: Xenopus laevis
Database: Gene Ontology annotations
Description: The process whose specific outcome is the progression of a spermatid over time, from its formation to the mature structure.
Identifier: GO:0007286
Synonyms: spermatid cell development; spermiogenesis
Parent terms: is a germ cell development; part of spermatid differentiation
Child terms with annotated genes: spermatid nucleus differentiation (3); sperm capacitation (1); sperm flagellum assembly (4)
Aspect: biological process
Evidence codes: IEA electronic annotation; ISS sequence or structural similarity

Genes annotated directly (1):
- nme5.L (NME/NM23 family member 5 L homeolog): acts upstream of or within, IEA

Genes annotated directly: acts upstream of or within, ISS (5):
tdrd5.L, pld6.S, fxr1.L, adad1.L, fxr1.S

Further genes annotated to more specific terms (8):
psme4.L, rnf8.S, yif1b.L, cftr.L, rnf8.L, dnah12.L, cfap44.L, dnali1.S
